Organism: Homo sapiens
Source: Rat Genome Database disease ontology annotations
Evidence codes: EXP inferred from experiment; IAGP association of genotype and phenotype; ISO sequence orthology

Genes annotated directly (11):
- B9D1 (B9 domain containing 1): IAGP from ClinVar PMID:17576681; IAGP from ClinVar PMID:21493627; IAGP from ClinVar PMID:25741868; 1 more
- B9D2 (B9 domain containing 2): IAGP from ClinVar PMID:25741868; IAGP from ClinVar PMID:28492532
- CC2D2A (coiled-coil and C2 domain containing 2A): IAGP from ClinVar PMID:16199547; IAGP from ClinVar PMID:17576681; IAGP from ClinVar PMID:18414213; 10 more
- CEP290 (centrosomal protein 290): IAGP from ClinVar PMID:16199547; IAGP from ClinVar PMID:16682970; IAGP from ClinVar PMID:16682973; 8 more
- FTO (FTO alpha-ketoglutarate dependent dioxygenase): IAGP from ClinVar PMID:28492532
- MKS1 (MKS transition zone complex subunit 1): EXP from CTD; IAGP from ClinVar; IAGP from OMIM; 19 more
- RPGRIP1L (RPGRIP1 like): IAGP from ClinVar PMID:17558409; IAGP from ClinVar PMID:18414213; IAGP from ClinVar PMID:19430481; 2 more
- TCTN1 (tectonic family member 1): IAGP from ClinVar PMID:16199547; IAGP from ClinVar PMID:25741868; IAGP from ClinVar PMID:28492532
- TCTN2 (tectonic family member 2): IAGP from ClinVar PMID:16199547; IAGP from ClinVar PMID:17576681; IAGP from ClinVar PMID:21462283; 3 more
- TMEM17 (transmembrane protein 17): IAGP from ClinVar
- TMEM67 (transmembrane protein 67): IAGP from ClinVar PMID:16199547; IAGP from ClinVar PMID:17160906; IAGP from ClinVar PMID:17377820; 13 more

Disease: Meckel syndrome 1
A Meckel syndrome that has material basis in an autosomal recessive mutation of the MKS1 gene on chromosome 17q22.
Identifier: DOID:0070115
Synonyms: dysencephalia splachnocystica; dysencephalia splanchnocystica; Gruber syndrome; Meckel-Gruber syndrome, type 1; Meckel syndrome type 1; Meckel syndrome type1
Parent terms: is a Meckel syndrome; is a polycystic kidney disease; is a Encephalocele; is a Ciliary Motility Disorders
